# glutamate 5-kinase activity

Organism: Pseudomonas aeruginosa PAO1
Source: Gene Ontology annotations
Aspect: molecular function
Evidence codes: IBA biological aspect of ancestor; IEA electronic annotation

Catalysis of the reaction: L-glutamate + ATP = L-glutamyl 5-phosphate + ADP + H+.

Genes annotated directly (1):
- proB (gamma-glutamyl kinase): enables, IEA; IBA

Identifier: GO:0004349
Parent terms: is a phosphotransferase activity, carboxyl group as acceptor; is a amino acid kinase activity
